# FAM179B

Organism: Homo sapiens
Source: miEAA, NPInter mature

microRNAs (17):
hsa-miR-1272, hsa-miR-129-5p, hsa-miR-143-3p, hsa-miR-378a-3p, hsa-miR-378b, hsa-miR-378c, hsa-miR-378d, hsa-miR-378e, hsa-miR-378f, hsa-miR-378h, hsa-miR-378i, hsa-miR-422a, hsa-miR-4770, hsa-miR-542-3p, hsa-miR-6088, hsa-miR-7-1-3p, hsa-miR-7-2-3p
